Organism: Mus musculus
Source: Mouse Genome Informatics, Mammalian Phenotype annotations of single-gene genotypes

Genes whose perturbation gives this phenotype (5):
- Mks1 (MKS transition zone complex subunit 1): Mks1<tm1a(EUCOMM)Wtsi>/Mks1<tm1a(EUCOMM)Wtsi> PMID:23454480
- Grin1 (glutamate receptor, ionotropic, NMDA1 (zeta 1)): Grin1<tm2Phs>/Grin1<tm2Phs> PMID:10729336
- Fbn1 (fibrillin 1): Fbn1<tm3Rmz>/Fbn1<tm3Rmz> PMID:16407178
- Nipal3 (NIPA-like domain containing 3): Nipal3<tm1Pbfd>/Nipal3<tm1Pbfd> PMID:19738379
- Adamtsl2 (ADAMTS-like 2): Adamtsl2<tm1b(KOMP)Wtsi>/Adamtsl2<tm1b(KOMP)Wtsi> PMID:25762570

Further genes annotated to more specific terms (167):
Abca3, Acan, Adam17, Adra2b, Atf2, Atoh1, Atp1a2, Atp2a1, Bag6, Bmper, C9orf72, cab, Cacna1a, Cadps, Caprin1, Carm1, Ccn2, Cebpa, Celsr3, Cilk1, Clcn7, Clip3, Clp1, Col11a1, Col25a1,
Col27a1, Cpeb2, Crppa, Cux1, Dbx1, Dhcr7, Dis3l2, Dph1, Ecel1, Egfr, Eif4e2, Elk3, Ep300, Epas1, Erbb2, Erbb3, Fbxo45, Fbxw7, Fendrr, Fgf9, Fgfr2, Flnc, Foxc1, Foxg1, Foxm1,
Fst, Gcn1, Glce, Gnb1, Gskip, Gyg1, Hat1, Hells, Hhip, Hoxa1, Hspa5, Hspg2, Igf1, Igf1r, Igf2r, Ihh, Inpp5d, Insm1, Irx1, Isl2, Itgb4, Jarid2, Kif1b, Lgr5, Lmnb1,
Lmnb2, Lrp2, Lrp4, Lyz2, Madd, Mafb, Mapk6, Mapk8ip3, Mcrip1, Meg3, Met, Mia3, Morf4l1, Musk, Mycn, Myf5, Mylpf, Myog, Ndst1, Nell1, Nfib, Nkx2-1, Nmnat2, Nr3c1, Nrg1,
Nubp1, Oga, Olig3, Pax6, Pbx3, Pcmt1, Pdgfa, Pdgfb, Pdgfra, Pdpn, Phf14, Phox2b, Pkdcc, Pkhd1, Polb, Pou3f1, Prdm16, Ptbp2, Pth1r, Pthlh, Raf1, Rcn3, Rhot1, Ripply2, Robo1,
Rspo2, Runx2, Ryr1, Sfn, Sftpb, Skor2, Slc12a5, Slc17a6, Slc23a2, Slc32a1, Slc5a3, Slc5a7, Snap25, Snx5, Sox10, Sox5, Sox6, Sp3, Spag17, srt, Stim1, Tbce, Tbx1, Tcf21, Tcof1,
Th, Thap11, Tie1, Tlx3, Tmem38b, Tmtc3, Top2b, Trps1, Uncx, Vamp5, Wnt5a, Wnt7b, Xrcc2, Ybx1, Yy1, Zeb1, Zswim8

Phenotype: decreased respiration
decrease in the movement of gases into and out of the lung
Identifier: MP:0014274
Synonyms: impaired respiration; reduced respiration
Parent terms: is a abnormal respiration
Child terms with annotated genes: respiratory failure (167)
